# regulation of lysosomal membrane permeability

Organism: Danio rerio
Source: Gene Ontology annotations
Aspect: biological process
Evidence codes: IBA biological aspect of ancestor

Any process that modulates the frequency, rate or extent of the passage or uptake of molecules by the lysosomal membrane.

Genes annotated directly (2):
- laptm4a (lysosomal protein transmembrane 4 alpha): involved in, IBA
- laptm5 (lysosomal protein transmembrane 5): involved in, IBA

Identifier: GO:0097213
Synonyms: regulation of lysosome membrane permeability
Parent terms: is a regulation of membrane permeability
